Disease: porphyria cutanea tarda
Species: Rattus norvegicus
Database: Rat Genome Database disease ontology annotations
Description: An acute porphyria characterized by painful, blistering skin lesions that develop on sun-exposed skin.
Identifier: DOID:3132
Synonyms: PCT; UROD-RELATED DISORDER; UROPORPHYRINOGEN DECARBOXYLASE DEFICIENCY
Parent terms: is a acute porphyria; is a Hepatic Porphyrias
Child terms with annotated genes: Porphyria Cutanea Tarda, Type I (1)
Evidence codes: IEP expression pattern; ISO sequence orthology

Genes annotated directly (7):
- Alad (aminolevulinate dehydratase): ISO PMID:8100994 | treatment, ISO PMID:526041
- Gstm1 (glutathione S-transferase mu 1): susceptibility, ISO PMID:20957336
- Hfe (homeostatic iron regulator): ISO PMID:11134514; ISO from ClinVar PMID:11875012; ISO from CTD PMID:12622622; 1 more | susceptibility, ISO PMID:19001803
- Cpox (coproporphyrinogen oxidase): ISO from CTD PMID:11831056
- Cyp1a2 (cytochrome P450, family 1, subfamily a, polypeptide 2): ISO from CTD PMID:11153915; ISO PMID:20957336
- Cyp1a1 (cytochrome P450, family 1, subfamily a, polypeptide 1): ISO PMID:14714565
- Urod (uroporphyrinogen decarboxylase): IEP PMID:12426626; ISO from OMIM; ISO from ClinVar PMID:11134514; 3 more

Shown not to apply (1):
- Hfe : no association, ISO PMID:17137171
